MAVS
Homo sapiens, Enrichr library BioPlex 2017

Set type: proteins that physically interact with the named protein or belong to its complex
Resource: http://bioplex.hms.harvard.edu/

Genes (15):
- PSMC3 (proteasome 26S subunit, ATPase 3)
- KPTN (kaptin, actin binding protein)
- DHRS9 (dehydrogenase/reductase 9)
- RAB6B (RAB6B, member RAS oncogene family)
- SLC7A1 (solute carrier family 7 member 1)
- HSPA8 (heat shock protein family A (Hsp70) member 8)
- TLR1 (toll like receptor 1)
- BZW2 (basic leucine zipper and W2 domains 2)
- SLC39A12 (solute carrier family 39 member 12)
- SPPL2B (signal peptide peptidase like 2B)
- VIPR2 (vasoactive intestinal peptide receptor 2)
- HSPA9 (heat shock protein family A (Hsp70) member 9)
- PLK1 (polo like kinase 1)
- VAC14 (VAC14 component of PIKFYVE complex)
- SOD1 (superoxide dismutase 1)
